Organism: Homo sapiens
Source: ChEA3 tissue library, all tissues
Content: genes co-expressed with the factor in samples of this tissue

Co-expressed genes (300):
TAP1, HLA-E, SECTM1, GBP2, HLA-B, HLA-A, FMNL1, HCK, LILRB3, CSF2RB, ADGRE5, THEMIS2, WAS, MYO1F, LITAF, HCLS1, NLRC5, NFAM1, VSIR, GPSM3, ARHGAP30, ARHGAP45, NCF2, CYTH4, AKNA,
ARRB2, FPR1, HLA-C, SMAP2, TLR8, ITGAX, ARHGAP25, ADAM8, NCF1B, RIPOR2, PIK3CD, LYN, FFAR2, WIPF1, CYTH1, NADK, FGD3, ZDHHC18, CDC42SE1, ARHGAP27, SELPLG, EFHD2, RASSF5, TNFRSF10C, GMIP,
CXCR1, ABTB1, TNFRSF1B, BTN3A1, APOBEC3A, FPR2, MEFV, ICAM3, NCF1, CORO1A, TAGAP, LILRB2, LILRA6, STAT6, MX2, RNF149, CEACAM3, PTAFR, ARHGAP9, GBP5, FGR, APOL6, LCP2, EVI2B, JAML,
DPEP2, P2RY13, PIK3R5, PTPRC, ARAP1, CCDC88B, LRRC25, DOCK8, IRF9, RASGRP4, LSP1, CFP, APOBR, IL10RA, SPI1, NOD2, ADGRE2, ATG16L2, CTSS, LILRA5, LCP1, R3HDM4, LILRA2, GLT1D1, IL17RA,
CXCR2, TLR2, TRIM22, BCL3, PILRA, VASP, AOAH, TCIRG1, SBNO2, CD53, AQP9, PPP1R18, APBB1IP, STX11, IL6R, MMP25, MXD1, SELL, JAK3, SIGLEC5, VNN2, SIRPB2, NCF1C, NBEAL2, ADGRG3,
PSD4, APOL3, GBP4, LAPTM5, TNFAIP2, SP110, XPO6, TRANK1, CASP5, BTN3A3, ALOX5, HRH2, SSH2, PARP14, SIRPB1, NCF4, TNFRSF14, PTPN6, MNDA, TYMP, MOB3A, ARHGEF1, IFITM2, SIGLEC14, PSTPIP1,
RIN3, FRAT1, PLCB2, PRKCD, AC018755.18, CASP4, TLR1, AP5B1, TREML2, EPSTI1, DDX60L, GRK2, LILRA1, RHOG, MYD88, OSCAR, C5AR1, CLEC4E, LGALS9, FGL2, FCGR3B, DOK3, RNF19B, PROK2, TXNIP,
ARHGAP4, SIPA1, TNFSF10, SLC12A9, RAC2, CSF3R, TMEM71, DOCK2, MYO1G, KIAA0040, RPS6KA1, FCGR3A, DTX3L, RASGRP2, FYB1, RNF213, CCR3, PARP10, ELF4, IKZF1, ABCA7, CPPED1, FAM157A, CLEC7A, CFLAR,
MCL1, MSRB1, RASAL3, SASH3, CSK, SHKBP1, TRIM25, KDM6B, VAV1, LIMK2, LRCH4, ISG20, TBXAS1, GBP1, RGS14, BCL6, FCGR1BP, PARVG, RASSF2, STXBP2, IL16, RNF166, OAS1, MPEG1, ACSL1,
ADGRE3, TBC1D10C, TMEM154, YPEL3, SUN2, CASP1, SIGLEC9, STK10, TLR6, PARP12, GRK6, RELB, BTN3A2, HELZ2, ITGAL, ELL, LRRK2, TREM1, S1PR4, ACAP1, DEF6, DENND1C, NAMPT, GLIPR2, CORO7,
PLBD1, STAT5B, TLR4, UBA7, MAP3K3, CHST15, RELT, SORL1, HCAR2, TEP1, NIBAN1, IFIT3, GIMAP1-GIMAP5, CASP8, CD37, PTK2B, CYBC1, LILRA3, DENND3, ITM2B, ADGRE1, LIMD2, UNC13D, SLC12A6, IRF2,
TMC8, GIMAP4, EHBP1L1, LILRB1, KLF2, MLKL, TGFB1, ZNFX1, IL4R, HCG27, PREX1, NLRP1, STK4, ZBP1, RIPK3, SH3BP1, SLC43A2, CD300LB, FCN1, SLC11A1, DYSF, NABP1, SMCHD1, LRP10, CCR1

Transcription factor: IRF1 (interferon regulatory factor 1)
